variability
Homo sapiens, Harmonizome dataset GeneRIF Biological Term Annotations

Set type: biological term
Association: gene-biological term associations from literature-supported statements describing functions of genes
Measurement: association by literature curation

Genes (529):
AAAS AANAT ABCA1 ABCB1 ABCC1 ABCC10 ABCC2 ABCC4 ABCG2 ACADS ACE ACKR1 ACTN3 ADAM28 ADAMTS13 ADD1 ADH1B ADH1C ADIPOQ ADIPOR1 ADIPOR2 ADORA1 ADORA2A ADRA2B ADRB1
ADRB2 ADRB3 AGT AHR AKAP10 ALDH2 ALOX15 ALOX5 ALOX5AP AMH AMPD1 ANK2 ANK3 ANKK1 APLN APOA1 APOA4 APOA5 APOB APOBEC3G APOC3 APOE APOL1 APP AR
ARNT ARRB2 ARVCF ASMT ATL1 ATP13A2 ATP7B ATXN3 BACE1 BCL2 BDNF BEST1 BGLAP BIN1 BMP5 BRCA1 BRCA2 BRINP3 BSCL2 C3 C9orf72 CACNA1A CACNA1S CAV1 CBR3
CCL5 CCM2 CCR2 CD151 CD36 CD40LG CD55 CES1 CES2 CETP CFTR CHD7 CHGA CHN1 CHRNA4 CHRNA5 CHRNA7 CIITA CLCN1 CLCN7 CLOCK CLPS CLRN1 CNR1 CNTF
COL11A1 COMT CPB2 CPS1 CREBBP CRHR1 CRP CSF1 CSNK2B CSTA CUL3 CUL5 CXADR CXCL10 CYB5A CYB5R3 CYBA CYP11A1 CYP19A1 CYP1A1 CYP1A2 CYP21A2 CYP2A6 CYP2B6 CYP2C19
CYP2C9 CYP2D6 CYP39A1 CYP3A4 CYP3A43 CYP3A5 CYP3A7 CYP4F2 CYP51A1 DAOA DAOA-AS1 DDC DMBT1 DMPK DNM2 DNMT3B DOK7 DRD2 DRD3 DRD4 DTNBP1 EBP EDA EDN1 EGF
EGFR EIF4G1 ENPP1 EPCAM EPHX1 EPHX2 EPM2A EPX ERBB2 ERCC2 ERCC3 ESR1 ESR2 ETF1 F10 F3 F7 F8 F9 FAAH FABP4 FADS1 FADS2 FBLIM1 FBN1
FCER1A FERMT1 FERMT2 FGA FGB FGF14 FGF23 FGFR4 FKRP FLT3 FMR1 FNDC5 FOXP2 FREM1 FRZB FTO FUS FZD4 G6PD GAA GABRA6 GABRE GAPDH GCH1 GCKR
GDAP1 GH1 GHR GHRL GJA1 GJB1 GJB2 GLA GLI3 GNAI3 GNB3 GP1BA GP6 GRB2 GRIN2A GRIN2B GRK5 GRN GSK3B GSTA1 GSTM1 GSTO1 GSTO2 GSTP1 GSTT1
GTF2H5 GUCY2D H19 HAMP HBA1 HBB HFE HLA-A HLA-B HMGA2 HMOX1 HNF1A HNF4A HOXA1 HOXD4 HP HPGD HSD11B1 HSP90AA1 HSPA5 HSPD1 HTR1B HTR2A HTR3A HTR3B
HYCC1 ICAM1 IDE IER3IP1 IFITM5 IFNGR2 IFNL3 IGF1 IGF2 IGFBP1 IGFBP3 IGHMBP2 IL10 IL13 IL15RA IL16 IL18R1 IL18RAP IL1B IL1RN IL23R IL4 IL4R IL6 IMPA2
IMPDH1 IMPDH2 INPP1 IRF4 ITGA2 JAK2 KCNE4 KCNQ1 KHK KIN KLK3 KLK5 KLK7 KMT2D KRAS KRIT1 KRT10 KRT7 L2HGDH LAMP2 LAT LEP LEPR LIPA LMNA
LMX1B LPA LPL LRRK2 LTA LTC4S MAPT MC4R MGMT MIF MIR137 MIR659 MMP1 MMP12 MMP2 MMP3 MMP9 MNX1 MPO MPZ MSTN MT-CYB MT-TK MTHFR MTM1
MTOR MUC1 MUC2 MYCN MYH7 MYO18B NAT1 NAT2 NBN NEIL2 NF1 NHEJ1 NKX2-1 NLGN1 NLRP3 NOS1 NOS2 NOS3 NPC1L1 NPPA NPPB NPR1 NPY NPY2R NQO1
NR0B1 NR1I2 NR1I3 NR3C1 NR3C2 NRG1 NTRK2 OCRL OPRM1 ORM1 OXT P2RY12 PADI4 PAEP PAX6 PAX9 PCDH1 PCSK5 PDCD10 PDHA1 PEAR1 PGF PHEX PHKG2 PI3
PIGV PIK3CG PINK1 PKHD1 PLA2G7 PLCB1 PLCB4 PMP22 PNP PNPLA3 POLM PON1 POR PPARA PPARG PRDX5 PRKAG3 PRKN PROP1 PRPF8 PRRT2 PSAP PTGS1 PTGS2 PTH
PTPN22 RAD51 RASA1 RB1 RDH12 RET RNF213 RPE65 RS1 RYR1 SCARB1 SCN1A SCN5A SCN8A SCRIB SELE SELP SERPINA1 SERPINA12 SERPINE1 SEZ6L2 SFTPA1 SFTPA2 SFTPC SGCE
SGK1 SH2B1 SHOX SIRT3 SLC11A2 SLC12A1 SLC14A1 SLC16A2 SLC18A2 SLC1A1 SLC1A2 SLC1A3 SLC22A1 SLC22A2 SLC22A3 SLC26A4 SLC28A1 SLC29A1 SLC2A2 SLC2A5 SLC6A3 SLC6A4 SLC7A5 SLC7A8 SLCO1A2
SLCO1B1 SLCO2A1 SLCO2B1 SMC1A SMN1 SNAI1 SNAP25 SNCA SNCAIP SOD1 SOS1 SPANXB1 SPANXC SPINK1 SPOP SPP2 SRD5A3 SREBF1 STX2 STXBP5 SULT1A1 TARDBP TBP TCF4 TCF7L2
TCL1A TCOF1 TERT TF TFAP2A TGFB1 TGFBI TGFBR1 TGFBR2 THAP1 THRA TIMP1 TLR4 TMEM43 TNF TNFAIP3 TNFRSF13B TOR1A TP53 TPK1 TRAF3IP2 TRAP1 TRB TRPV4 TSHR
TTN UBE2I UCHL1 UCP2 UCP3 UGT1A1 UGT1A3 UGT1A6 UGT1A7 UGT1A9 UGT2B15 UGT2B7 UPF3B USH2A USPL1 VDR VEGFA VKORC1 VKORC1L1 VPS13B VPS35 VWF WNK1 XCR1 XRCC1
XRCC3 YARS2 YEATS4 ZAP70
